# protein-L-histidine N-pros-methyltransferase activity (GO:0106370)

Organism: Homo sapiens
Source: miEAA, GO Annotations indirect mature

microRNAs (3):
hsa-miR-192-5p, hsa-miR-215-5p, hsa-miR-26b-5p
